decreased cell wall alpha-glucan level
Schizosaccharomyces pombe, PomBase single-locus phenotype annotations

A cell phenotype observed in the vegetative growth phase of the life cycle in which the amount of alpha-D-glucan measured in the cell wall is lower than normal.

Identifier: FYPO:0001081
Synonyms: decreased cell wall alpha-D-glucan level; decreased cell wall alpha-glucan level during vegetative growth; reduced cell wall alpha-glucan level
Parent terms: is a decreased cell wall polysaccharide level

Genes whose perturbation gives this phenotype (7):
- rho1 (Rho family GTPase Rho1): rho1-F40Y (amino_acid_mutation, Overexpression, Substance quantification) PMID:9372443
- yam8 (plasma membrane stretch-activated calcium ion channel Yam8): ehs1-1 (amino_acid_mutation, Not assayed or wild type, Enzyme assay data) PMID:11016847
- pck1 (protein kinase C (PKC)-like Pck1): pck1::ura4+ (disruption, Not assayed or wild type, Substance quantification) PMID:10504305
- ags1 (cell wall alpha-1,3-glucan synthase Ags1): ags1+ (wild_type, Knockdown, Substance quantification) PMID:22891259; mok1-664 (amino_acid_mutation, Not assayed or wild type, microscopy) PMID:10087262; ags1-1 (nucleotide_mutation, Not assayed or wild type, Substance quantification) PMID:9689051
- pck2 (protein kinase C Pck2): pck2::LEU2 (disruption, Not assayed or wild type, Substance quantification) PMID:10504305
- cwg2 (geranylgeranyltransferase type 1 beta subunit Cwg2): cwg2-1 (amino_acid_mutation, Not assayed or wild type, Enzyme assay data) PMID:1828464
- rga2 (putative Rho-type GTPase-activating protein Rga2): rga2+ (wild_type, Overexpression, Substance quantification) PMID:18793338
